SLC25A44
Homo sapiens, miEAA, NPInter mature

microRNAs (21):
- hsa-miR-1976
- hsa-miR-1266-5p
- hsa-miR-1914-3p
- hsa-miR-328-3p
- hsa-miR-3179
- hsa-miR-3202
- hsa-miR-3184-3p
- hsa-miR-193a-3p
- hsa-miR-921
- hsa-miR-570-3p
- hsa-miR-744-3p
- hsa-miR-601
- hsa-miR-1303
- hsa-miR-769-3p
- hsa-miR-3128
- hsa-miR-129-2-3p
- hsa-miR-4323
- hsa-miR-1207-3p
- hsa-miR-19b-1-5p
- hsa-miR-19a-3p
- hsa-miR-589-3p
